microRNA set: regulation of postsynaptic cytosolic calcium ion concentration (GO:0099566)
Species: Mus musculus
Database: miEAA, GO Annotations indirect mature

microRNAs (22):
mmu-miR-760-5p, mmu-miR-362-3p, mmu-miR-181a-5p, mmu-miR-339-5p, mmu-miR-15a-5p, mmu-miR-26a-5p, mmu-miR-216b-5p, mmu-miR-146a-5p, mmu-miR-882, mmu-miR-223-3p, mmu-miR-340-5p, mmu-miR-216a-5p, mmu-miR-301b-3p, mmu-miR-185-5p, mmu-miR-758-3p, mmu-miR-9-5p, mmu-miR-329-3p, mmu-miR-1192, mmu-miR-741-3p, mmu-miR-466i-3p, mmu-miR-495-3p, mmu-miR-3473a
